in chondrocytes
Homo sapiens, Enrichr library Enrichr Users Contributed Lists 2020

Set type: gene lists contributed by users
Resource: https://maayanlab.cloud/Enrichr

Genes (720):
A4GALT, ABCA1, ABCA2, ABCC4, ABLIM1, ACADL, ACVR1, ACVR1B, ADAM17, ADAM23, ADAMTS5, ADAMTS7, ADD3, ADHFE1, ADM, ADORA1, ADRA2A, AEBP1, AHNAK2, AHR, ALCAM, ALDH1L1, ALDH4A1, AMIGO2, AMPD3,
ANGPT1, ANGPTL4, ANKRD55, ANLN, ANXA8, ANXA8L1, AOX1, APCDD1, APLN, ARC, ARG2, ARHGAP11A, ARHGAP18, ARHGAP24, ARHGDIB, ARID5A, ARID5B, ARPC1B, ARRDC3, ARTN, ASAP1, ASF1B, ASPM, ATAD2, ATOH8,
ATP10D, ATP1A2, ATP1B1, ATP2B4, AURKA, AURKB, AVPR1A, AXL, B4GALNT1, B4GALT1, B4GALT5, BAIAP2, BATF, BCKDHB, BCL2L11, BCL3, BDKRB1, BHLHE40, BID, BIRC2, BIRC3, BIRC5, BMPR1B, BNIP3, BNIP3L,
BPIFB1, BRCA1, BRIP1, BST1, BUB1, BUB1B, BZW2, C1QTNF7, C2, C2CD4B, C3, C4A, C4B, C4B_2, CACNB3, CAMKK2, CAMP, CASP12, CASP3, CASP4, CASP5, CASP6, CAST, CCDC3, CCL2,
CCL20, CCL5, CCL7, CCNA2, CCNB1, CCNB2, CCNE2, CCNF, CCNG2, CD14, CD302, CD34, CD44, CD47, CD68, CD74, CD80, CDC20, CDC25C, CDC45, CDC6, CDCA2, CDCA5, CDCA8, CDH11,
CDHR4, CDK1, CDK2AP2, CDKN2A, CDKN2B, CDKN2C, CDKN3, CDO1, CDT1, CEBPB, CEBPD, CENPE, CENPH, CENPI, CENPK, CENPU, CEP55, CFAP69, CFB, CGNL1, CH25H, CHAF1A, CHAF1B, CHL1, CKAP2,
CKAP2L, CKS2, CLEC12A, CLEC2D, CLMP, CLSPN, CLU, CNNM2, CNTNAP1, COXFA4L2, CP, CPA6, CRCT1, CSRP2, CTPS2, CTSB, CTSC, CTSH, CTSO, CX3CL1, CXADR, CXCL1, CXCL2, CXCL3, CXCL5,
CXCL6, CYB5A, CYP1B1, CYP7B1, DACH1, DBF4, DCLK1, DCN, DDIAS, DDIT4, DEGS1, DGAT2, DHFR, DHFR2, DIAPH3, DLGAP5, DOCK11, DRAM1, DTL, DTNBP1, DUSP6, ECM1, ECSCR, ECT2, EDNRA,
EFNA5, EGFR, EGLN1, EGLN3, EGR1, EHD3, EIF4A1, ELF3, ELOVL3, EMB, ENO2, ENPP2, EPAS1, EPB41L3, ERAP1, EREG, ERRFI1, ESCO2, ESM1, ETV5, EVI2A, EXO1, F2R, FABP4, FABP5,
FABP5P3, FAH, FAM111A, FAM162A, FAM20A, FAM43A, FANCD2, FANCI, FAP, FAS, FBXO32, FBXO5, FGD6, FGF13, FGF2, FGF7, FHL2, FIGNL1, FLOT2, FMNL2, FMNL3, FMO1, FOS, FOSB, FOSL1,
FOSL2, FOXM1, FOXP1, FRRS1, FTH1, FXYD5, FZD5, GAS1, GAS2L3, GAS7, GBE1, GBP1, GBP2, GBP3, GBP4, GBP7, GCH1, GCNT2, GCNT4, GDA, GDPD1, GEN1, GGTA1, GINS1, GJA1,
GLA, GLIPR1, GLIS3, GLRX, GNA14, GPNMB, GPR176, GPR50, GPR84, GPRC5A, GPX3, GRB14, GREM2, GSTA1, GSTA2, GSTA3, GSTA5, GTSE1, H6PD, HCAR2, HCAR3, HELLS, HERC6, HFE, HIPK2,
HIVEP2, HJURP, HMGA1, HMGA2, HMGN5, HMMR, HMOX1, HP, HPR, HRCT1, HSD17B11, HSPA1A, HSPA1B, HSPA4L, HSPB1, HVCN1, IBSP, ICAM1, IER3, IFIH1, IFITM2, IFITM3, IFNAR2, IFT140, IGFBP3,
IGHM, IGSF6, IGSF8, IKBKE, IL13RA1, IL13RA2, IL1R1, IL1RAP, IL1RN, IL33R, IL34, IL6, IL6ST, ILDR2, IMPA2, INCENP, INF2, ING1, INHBA, IQGAP3, IRAK3, ISG15, ISM1, ISYNA1, ITIH2,
JUNB, KANK4, KCNN3, KCNS1, KCTD12, KIF11, KIF14, KIF15, KIF18A, KIF18B, KIF20A, KIF20B, KIF22, KIF23, KIF2C, KIT, KLHL24, KLK10, KNSTRN, KNTC1, LAMA1, LAMB1, LAYN, LBP, LCE3A,
LCE3B, LCE3C, LCE3D, LCE3E, LCN2, LDHA, LIG1, LONRF3, LOX, LPCAT4, LRIG1, LRRC32, LRRC8B, LRRN3, LTBP2, LUM, LURAP1L, LVRN, LY6E, LY96, MACC1, MACROD1, MAD2L1, MAL2, MAP3K8,
MASTL, MATN2, MBNL3, MCM3, MCM5, MCM7, ME3, MEDAG, MELK, MGARP, MGST2, MICALL2, MICOS10-NBL1, MIR129-2, MIR142, MIR155, MIR224, MIR29A, MIR378A, MIRLET7I, MIS18A, MIS18BP1, MITF, MKI67, MMP10,
MMP12, MMP13, MMP19, MMP2, MMP3, MMP9, MNDA, MOCS1, MOXD1, MTFR2, MTUS1, MUC1, MYBL2, MYD88, MYLK, MYO10, NAB1, NABP1, NADK, NAPEPLD, NBL1, NCAPD2, NCAPG, NCAPG2, NCAPH,
NDC80, NEFM, NEIL3, NEK2, NEK6, NETO2, NEURL1B, NEURL3, NFIL3, NFKB1, NFKB2, NFKBIA, NFKBIZ, NHS, NID1, NOS2, NPAS2, NR1H3, NRG1, NRP1, NRP2, NSG1, NSL1, NTNG2, NUF2,
NUSAP1, OIP5, OLFML2B, ORM1, ORM2, OSMR, OTOR, P2RX4, P2RY10, P2RY2, P2RY6, PARP3, PARPBP, PBK, PCDH7, PCNA, PDE4B, PDE5A, PDGFRA, PDK4, PDPN, PDZD2, PDZRN4, PFKFB3, PFKL,
PGD, PGM2, PGS1, PHF19, PHLDA1, PIK3R1, PIK3R3, PIM1, PIM2, PKM, PLA2G4A, PLAC1, PLAT, PLEKHF1, PLEKHG4, PLET1, PLIN2, PLK1, PLK2, PLPP3, PLSCR1, PLXND1, PNRC1, PODNL1, POLA2,
POLE, PRC1, PRG4, PRKAR1B, PRND, PROS1, PRR11, PRR16, PRR27, PRRG3, PRSS23, PSMD10, PTGER4, PTGES, PTGES2, PTGR1, PTGS2, PTPN13, PTPN2, PTPRK, PTX3, PYHIN1, RAB7B, RAB8B, RACGAP1,
RAD18, RAD51, RAD54L, RALGDS, RANBP3L, RASA3, RASD1, RASL11B, RASSF2, RASSF4, RBM47, RCAN1, RCAN2, RERG, RET, RGS16, RGS4, RHBDF2, RIPK2, RIPK3, RND1, RNF144A, RNF150, ROBO2, RRAD,
RRM1, RRM2, RUNX1, S100A4, SAA1, SAA2, SAA4, SACK1D, SAT1, SBNO2, SCARA5, SCARB1, SCEL, SDC1, SDC4, SERPINB8, SERPINE2, SERPING1, SGCD, SGK1, SH3PXD2B, SHCBP1, SKA3, SLC11A1, SLC11A2,
SLC16A1, SLC16A10, SLC16A2, SLC16A3, SLC1A3, SLC22A4, SLC25A23, SLC25A37, SLC2A6, SLC39A14, SLC39A8, SLC40A1, SLC43A3, SLC44A3, SLC48A1, SLC4A4, SLC6A14, SLC7A11, SLCO2A1, SLIT3, SLITRK6, SLPI, SMC2, SMIM3, SMOX,
SMPDL3B, SNCG, SNED1, SNORD35B, SNTB1, SNX10, SNX9, SOCS3, SOD2, SOD3, SORD, SOSTDC1, SPC25, SPDL1, SPECC1, SPHK1, SPIDR, SPINK5, SPP1, SPRED2, SPRED3, SPRY2, SPSB2, SRGN, SSBP4,
ST3GAL1, ST6GALNAC2, ST8SIA4, STAT2, STEAP3, STEAP4, STIL, STIP1, STK17B, STK38L, STOM, STX6, SUSD2, SYNE3, TAP2, TAPBP, TBC1D2B, TCF19, TEAD2, TFRC, TGFBR3, TICRR, TIMP1, TK1, TLR2,
TLR3, TLR4, TM4SF1, TMCO4, TMEM176A, TMEM176B, TMEM255A, TMEM74, TMEM86A, TNFAIP2, TNFAIP6, TNFRSF14, TNFRSF1B, TNFRSF21, TNFRSF9, TNFSF9, TNIP1, TNIP3, TOP2A, TPI1, TPX2, TRAF2, TRAF3IP2, TROAP, TTK,
TUBA1C, TYMS, UBE2C, UHRF1, ULBP1, ULBP2, ULBP3, VCAM1, VNN1, WNT5A, XDH, ZC2HC1A, ZC3H12A, ZCCHC24, ZEB1, ZFP36L1, ZFP36L2, ZNRF1, ZSWIM6, ZWILCH
